Organism: Homo sapiens
Source: Harmonizome dataset HuGE Navigator Gene-Phenotype Associations
Set type: phenotype
Association: gene-phenotype associations by automated GWAS curation
Measurement: genetic association by text-mining

Genes (13):
- HLA-DQB1 (major histocompatibility complex, class II, DQ beta 1)
- HLA-DRB1 (major histocompatibility complex, class II, DR beta 1)
- IFNG (interferon gamma)
- IL10 (interleukin 10)
- IL1B (interleukin 1 beta)
- IL1RN (interleukin 1 receptor antagonist)
- IL6 (interleukin 6)
- JUN (Jun proto-oncogene, AP-1 transcription factor subunit)
- SLC11A1 (solute carrier family 11 member 1)
- STAT1 (signal transducer and activator of transcription 1)
- TLR2 (toll like receptor 2)
- TLR4 (toll like receptor 4)
- VDR (vitamin D receptor)

Gene list: Salmonella Infections
